Transcription factor: Supt5h (suppressor of Ty 5, DSIF elongation factor subunit) (part 1 of 2)
Species: Mus musculus
Database: TFLink, small- and large-scale evidence

Targets (6609):
1110004F10Rik, 1700028K03Rik, 1810024B03Rik, 2010109A12Rik, 2010315B03Rik, 2210016L21Rik, 2310009B15Rik, 2310022A10Rik, 2310033P09Rik, 2310057M21Rik, 2410002F23Rik, 2610021A01Rik, 2610318N02Rik, 2700049A03Rik, 2810021J22Rik, 2810408A11Rik, 3110001I22Rik, 3300002I08Rik, 4833439L19Rik, 4930447C04Rik, 4930503L19Rik, 4930519P11Rik, 4930524J08Rik, 4930544D05Rik, 4930550C14Rik,
4930558K02Rik, 4931422A03Rik, 4933406P04Rik, 4933424G06Rik, 4933427D14Rik, 4933430I17Rik, 6430550D23Rik, 6820408C15Rik, 8030474K03Rik, 9430015G10Rik, 9530068E07Rik, A130057D12Rik, A330017A19Rik, A4galt, A730071L15Rik, A830005F24Rik, A930002H24Rik, AA474408, Aacs, Aagab, Aamdc, Aamp, Aar2, Aars1, Aars2,
Aarsd1, Aasdh, Aasdhppt, Aatf, Abca1, Abcb10, Abcb1b, Abcb6, Abcb7, Abcb8, Abcc10, Abcc5, Abcc8, Abcd1, Abcd3, Abce1, Abcf1, Abcf2, Abcf3, Abcg2, Abhd10, Abhd11, Abhd12, Abhd13, Abhd16a,
Abhd17a, Abhd17b, Abhd18, Abhd2, Abhd3, Abhd4, Abhd5, Abhd6, Abi1, Abi2, Abitram, Abl2, Abraxas1, Abraxas2, Abt1, Abtb2, Abtb3, Acaa1a, Acaa2, Acaca, Acad10, Acad11, Acad12, Acad8, Acad9,
Acadm, Acadsb, Acadvl, Acat2, Acbd3, Acbd5, Acbd6, Acd, Acer2, Acer3, Acin1, Ackr3, Acly, Aco1, Aco2, Acot13, Acot8, Acot9, Acox3, Acp1, Acp2, Acp6, Acsl3, Actb, Actg1,
Actl6a, Actn1, Actn2, Actn3, Actn4, Actr10, Actr1b, Actr2, Actr3, Actr5, Actr6, Acy3, Ada, Adam10, Adam17, Adam19, Adam22, Adamts1, Adamts9, Adar, Adarb1, Adat1, Adat2, Adat3, Adck2,
Adck5, Add1, Add3, Adgrv1, Adh5, Adipor1, Adk, Adnp, Ado, Adpgk, Adprh, Adprhl1, Adprm, Adprs, Adrb2, Adsl, Adss2, Aen, Aff1, Afg1l, Afg2a, Afg3l1, Afg3l2, Aftph, Aga,
Agbl3, Agbl5, Agfg1, Aggf1, Agk, Agl, Ago3, Agpat1, Agpat2, Agpat4, Agpat5, Agps, Ahctf1, Ahcyl1, Ahcyl2, Ahdc1, Ahi1, Ahnak2, Ahsa1, Ahsa2, AI987944, Aida, Aifm1, Aim2, Aimp1,
Aimp2, Aip, Airim, Ak1, Ak2, Ak6, Akap1, Akap10, Akap11, Akap12, Akap13, Akap5, Akap7, Akap8, Akap8l, Akip1, Akirin1, Akirin2, Akr1a1, Akr1b1, Akr1e1, Akr7a5, Akt1s1, Aktip, Alad,
Alas1, Aldh18a1, Aldh3a2, Aldh4a1, Aldh6a1, Aldh7a1, Aldh9a1, Aldoa, Aldoc, Alg1, Alg10, Alg11, Alg12, Alg13, Alg14, Alg2, Alg3, Alg5, Alg6, Alkbh1, Alkbh3, Alkbh5, Alkbh6, Alkbh7, Alms1,
Alpl, Als2, Alyref, Alyref2, Amacr, Ambra1, Amd1, Amdhd2, Amhr2, Ammecr1l, Amn1, Amotl2, Ampd1, Anapc1, Anapc10, Anapc11, Anapc13, Anapc16, Anapc2, Anapc4, Anapc5, Anapc7, Angel1, Angel2, Ank1,
Ankfy1, Ankhd1, Ankib1, Ankle1, Ankle2, Ankmy2, Ankra2, Ankrd10, Ankrd13c, Ankrd16, Ankrd17, Ankrd24, Ankrd26, Ankrd27, Ankrd28, Ankrd37, Ankrd42, Ankrd50, Ankrd60, Anks3, Ankzf1, Anln, Ano10, Ano6, Anp32e,
Antkmt, Anxa11, Ap1g1, Ap1m1, Ap1s2, Ap2a1, Ap2b1, Ap2m1, Ap3b1, Ap3d1, Ap3m1, Ap3s1, Ap3s2, Ap4b1, Ap4e1, Ap4m1, Ap5m1, Ap5s1, Ap5z1, Apaf1, Apba3, Apbb2, Apbb3, Apc, Apc2,
Apeh, Apex1, Apex2, Api5, Apip, Aplf, Aplp2, Apobec1, Apobec3, Apoe, Apoo, Appbp2, Appl1, Aptx, Aqr, Araf, Arb2a, Arc, Arcn1, Arel1, Arf1, Arf2, Arf3, Arf4, Arf6,
Arfgap1, Arfgap2, Arfgef2, Arfip2, Arfrp1, Arglu1, Arhgap1, Arhgap11a, Arhgap12, Arhgap17, Arhgap19, Arhgap21, Arhgap26, Arhgap27, Arhgap28, Arhgap29, Arhgap35, Arhgap4, Arhgdia, Arhgef10, Arhgef17, Arhgef18, Arhgef39, Arhgef7, Arid1a,
Arid3a, Arid3b, Arid4a, Arid4b, Arid5a, Arih1, Arih2, Ark2n, Arl1, Arl14ep, Arl15, Arl16, Arl2, Arl2bp, Arl3, Arl4a, Arl4d, Arl5a, Arl5b, Arl6, Arl6ip1, Arl6ip6, Arl8b, Armc1, Armc10,
Armc6, Armc7, Armc9, Armcx1, Armcx5, Armh3, Arnt, Arpc1a, Arpc1b, Arpc2, Arpc3, Arpc4, Arpc5l, Arpp19, Arrdc3, Arrdc4, Arsk, Arv1, Asah1, Asb1, Asb15, Asb3, Asb7, Asb8, Ascc1,
Ascc2, Ascc3, Asf1a, Asf1b, Ash1l, Ash2l, Asl, Asns, Asnsd1, Asph, Aspscr1, Asrgl1, Aste1, Asxl1, Asxl2, Atad1, Atad2, Atad2b, Atad3a, Atat1, Ate1, Atf1, Atf2, Atf3, Atf5,
Atf6, Atf6b, Atf7, Atf7ip, Atf7ip2, Atg10, Atg101, Atg12, Atg13, Atg14, Atg16l1, Atg2a, Atg3, Atg4c, Atg4d, Atg5, Atg7, Atg9a, Atic, Atl2, Atl3, Atm, Atox1, Atp10d, Atp11c,
Atp13a1, Atp13a3, Atp1a1, Atp1b1, Atp1b2, Atp1b3, Atp2a2, Atp2c1, Atp5f1a, Atp5f1b, Atp5f1c, Atp5f1d, Atp5f1e, Atp5if1, Atp5mc1, Atp5mc3, Atp5me, Atp5mf, Atp5mg, Atp5mj, Atp5mk, Atp5pb, Atp5pd, Atp5pf, Atp5po,
Atp6ap1, Atp6ap2, Atp6v0a1, Atp6v0a2, Atp6v0b, Atp6v0c, Atp6v0e, Atp6v1a, Atp6v1b2, Atp6v1c1, Atp6v1d, Atp6v1e1, Atp6v1h, Atp7a, Atp7b, Atp9b, Atpaf1, Atpaf2, Atpsckmt, Atraid, Atrip, Atrn, Atrx, Atxn10, Atxn1l,
Atxn2, Atxn2l, Atxn3, Atxn7l2, Atxn7l3, Atxn7l3b, AU018091, AU040320, AU041133, Auh, Aup1, Aurka, Aurkaip1, Aurkb, Avl9, Avpi1, AW554918, Axin1, Azi2, Azin1, Azin2, B230217C12Rik, B230307C23Rik, B2m, B3galnt2,
B3galt6, B3gnt2, B3gnt5, B4galnt3, B4galt1, B4galt3, B4galt7, B4gat1, B9d1, B9d2, Babam1, Babam2, Bach1, Bad, Bag1, Bag3, Bag4, Bag5, Bag6, Baiap2, Bambi, Banf1, Bap1, Bax, Baz1b,
Baz2b, Bbc3, Bbs10, Bbs4, Bbs5, Bbx, BC025920, BC049762, Bcap31, Bcas2, Bcas3, Bccip, Bcdin3d, Bckdha, Bckdhb, Bckdk, Bcl10, Bcl2, Bcl2l1, Bcl2l11, Bcl2l13, Bcl3, Bcl6, Bcl7b, Bclaf1,
Bclaf3, Bcor, Bcorl1, Bdp1, Becn1, Bend4, Bet1, Bet1l, Bfar, Bicd1, Bin2, Birc2, Birc5, Birc6, Bivm, Blcap, Blm, Blmh, Bloc1s1, Bloc1s2, Bloc1s4, Bloc1s6, Bltp1, Bltp3a, Bltp3b,
Blvra, Blvrb, Blzf1, Bmal1, Bmal2, Bmp2k, Bmp6, Bmp8a, Bmpr2, Bms1, Bnip1, Bnip2, Bod1, Bola1, Bola2, Bola3, Bop1, Bora, Bpgm, Bphl, Bpnt1, Bpnt2, Bptf, Brap, Brat1,
Brca1, Brca2, Brcc3, Brd1, Brd10, Brd2, Brd3, Brd4, Brd7, Brd8, Brd9, Brf2, Brip1, Brix1, Brk1, Brme1, Brms1l, Brox, Brpf3, Brwd1, Brwd3, Bscl2, Bsdc1, Bsg, Btaf1,
Btbd10, Btf3, Btf3l4, Btg1, Btg2, Btg3, Bub1, Bub3, Bud13, Bud23, Bud31, Bzw1, Bzw2, C1d, C1qbp, C2, C2cd4b, C2cd5, C730034F03Rik, C8g, C9, Ca12, Ca4, Ca7, Ca8,
Caap1, Cab39, Cab39l, Cabin1, Cabyr, Cacybp, Cad, Cadm1, Cage1, Calca, Calcoco1, Calcoco2, Cald1, Calm1, Calm2, Calm3, Calr, Calu, Camk1, Camk2d, Camk2g, Camkmt, Caml, Camsap2, Camta1,
Cand1, Cant1, Cap1, Capn10, Capn15, Capn7, Capns1, Caprin1, Caprin2, Capza1, Capza2, Capzb, Carf, Carhsp1, Carm1, Carmil1, Cars1, Cars2, Casc3, Casp2, Casp3, Casp8ap2, Casp9, Castor1, Cat,
Catsper2, Cbarp, Cbl, Cblb, Cbll1, Cbln3, Cbr3, Cbr4, Cbx1, Cbx5, Cbx7, Cby1, Cc2d1a, Ccdc107, Ccdc117, Ccdc12, Ccdc124, Ccdc127, Ccdc134, Ccdc138, Ccdc15, Ccdc157, Ccdc159, Ccdc163, Ccdc167,
Ccdc171, Ccdc174, Ccdc18, Ccdc186, Ccdc25, Ccdc28a, Ccdc34, Ccdc40, Ccdc43, Ccdc47, Ccdc51, Ccdc59, Ccdc62, Ccdc68, Ccdc71, Ccdc73, Ccdc77, Ccdc78, Ccdc86, Ccdc88a, Ccdc9, Ccdc90b, Ccdc92, Ccdc93, Ccdc97,
Cchcr1, Ccl25, Ccm2, Ccn1, Ccn2, Ccna2, Ccnb1, Ccnb1ip1, Ccnb2, Ccnc, Ccnd2, Ccndbp1, Ccne1, Ccnf, Ccng1, Ccng2, Ccni, Ccnl1, Ccnl2, Ccno, Ccnt1, Ccnt2, Ccnyl1, Ccser2, Cct2,
Cct3, Cct4, Cct5, Cct6b, Cct7, Cct8, Ccz1, Cd164, Cd2ap, Cd2bp2, Cd320, Cd59a, Cd68, Cd81, Cd9, Cdadc1, Cdan1, Cdc123, Cdc14a, Cdc16, Cdc20, Cdc23, Cdc25a, Cdc25c, Cdc26,
Cdc27, Cdc34, Cdc37, Cdc37l1, Cdc40, Cdc42, Cdc42bpb, Cdc42se1, Cdc42se2, Cdc45, Cdc50a, Cdc5l, Cdc6, Cdc7, Cdc73, Cdca2, Cdca3, Cdca4, Cdca5, Cdca8, Cdh1, Cdh24, Cdh3, Cdip1, Cdk1,
Cdk10, Cdk11b, Cdk12, Cdk13, Cdk16, Cdk17, Cdk2, Cdk5rap1, Cdk5rap2, Cdk5rap3, Cdk8, Cdkal1, Cdkl2, Cdkn1a, Cdkn1c, Cdkn2a, Cdkn2aip, Cdkn2b, Cdkn2d, Cdkn3, Cdnf, Cdo1, Cdpf1, Cdr2, Cdt1,
Cdv3, Cdyl, Cebpa, Cebpg, Cebpz, Cecr2, Celsr3, Cemip2, Cenpa, Cenpf, Cenpi, Cenpk, Cenpl, Cenpn, Cenpo, Cenpp, Cenps, Cenpt, Cenpu, Cenpw, Cep104, Cep152, Cep19, Cep192, Cep20,
Cep250, Cep290, Cep295, Cep44, Cep55, Cep57, Cep63, Cep68, Cep70, Cep72, Cep76, Cep83, Cep85, Cep95, Cept1, Cers4, Cers5, Cers6, Cert1, Cetn2, Cfap119, Cfap210, Cfap300, Cfap57, Cfap97,
Cfap97d1, Cfdp1, Cflar, Cggbp1, Chac1, Chac2, Chaf1b, Champ1, Chchd1, Chchd2, Chchd4, Chchd5, Chchd7, Chd1l, Chd2, Chd4, Chd8, Chd9, Chek2, Cherp, Chid1, Chka, Chkb, Chmp3, Chmp5,
Chmp6, Chmp7, Chordc1, Chpf, Chpf2, Chst12, Chst8, Chsy1, Chtf18, Chtf8, Chtop, Chuk, Churc1, Ciao1, Ciao2b, Ciao3, Ciapin1, Ciart, Cib1, Cic, Cilk1, Cimip2a, Cinp, Cip2a, Cirbp,
Cirsr, Cisd2, Cisd3, Cited2, Cited4, Ckap2, Ckap2l, Ckap5, Ckb, Cklf, Cks1b, Cks2, Clasp1, Clasrp, Clcc1, Clcn2, Clcn3, Clcn6, Clcn7, Cldn12, Cldn3, Cldn4, Cldn7, Cldnd1, Clec16a,
Clgn, Clhc1, Clic1, Clic4, Clk1, Clk2, Clk4, Cln3, Cln5, Cln8, Clns1a, Clock, Clp1, Clpp, Clptm1, Clpx, Clta, Cltc, Clu, Cluh, Clybl, Cmc1, Cmc2, Cmc4, Cmpk1,
Cmss1, Cmtm6, Cmtm7, Cmtr1, Cmtr2, Cmya5, Cnbd2, Cnbp, Cndp2, Cnep1r1, Cnih4, Cnn3, Cnnm2, Cnot11, Cnot12, Cnot2, Cnot4, Cnot6, Cnot7, Cnot8, Cnot9, Cnpy3, Cnpy4, Cnst, Cntf,
Cntrl, Cntrob, Coa4, Coa5, Coa6, Coa7, Coa8, Coasy, Cog2, Cog3, Cog4, Cog5, Cog6, Cog7, Cog8, Coil, Col11a2, Col22a1, Col4a1, Col4a2, Commd1, Commd10, Commd1b, Commd2, Commd3,
Commd4, Commd6, Commd7, Commd8, Cop1, Copa, Copb1, Copb2, Cope, Copg1, Copg2, Cops2, Cops3, Cops4, Cops5, Cops7a, Cops7b, Cops8, Cops9, Copz1, Coq3, Coq5, Coq6, Coq7, Coq8a,
Coq9, Coro1b, Cotl1, Cox10, Cox11, Cox15, Cox16, Cox17, Cox18, Cox19, Cox20, Cox4i1, Cox5a, Cox5b, Cox5b-ps, Cox6a1, Cox6b1, Cox6b2, Cox6c, Cox7a1, Cox7a2, Cox7a2l, Cox7c, Cox8a, Coxfa4,
Cpap, Cpd, Cpeb2, Cpeb3, Cplane1, Cpm, Cpne1, Cpped1, Cpsf1, Cpsf2, Cpsf3, Cpsf4, Cpsf4l, Cpsf6, Cpsf7, Cpt2, Cptp, Cr1l, Cracd, Cradd, Cramp1, Crat, Crbn, Crcp, Creb1,
Creb3, Creb3l2, Crebl2, Crebrf, Crebzf, Creg1, Creld1, Creld2, Crem, Crim1, Cript, Cripto, Crk, Crkl, Crlf3, Crls1, Crocc, Crot, Crtap, Crtc1, Cry1, Cry2, Crybg2, Crygn, Cryz,
Cryzl1, Cs, Csde1, Cse1l, Csnk1a1, Csnk1g2, Csnk1g3, Csnk2a1, Csnk2b, Cspp1, Csrnp2, Csrp2, Cst3, Cstb, Cstf1, Cstf2, Cstf3, Ctbp1, Ctbp2, Ctbs, Ctc1, Ctcf, Ctdnep1, Ctdp1, Ctdsp2,
Ctdspl2, Cth, Ctnna1, Ctnna3, Ctnnal1, Ctnnb1, Ctnnbl1, Ctnnd1, Ctr9, Ctsb, Ctsc, Ctsd, Ctsh, Ctsl, Cttn, Cttnbp2nl, Ctu2, Cuedc2, Cul1, Cul2, Cul3, Cul4b, Cul5, Cul7, Cutc,
Cwc15, Cwc22, Cwc25, Cwf19l2, Cx3cl1, Cxadr, Cyb561a3, Cyb561d1, Cyb561d2, Cyb5b, Cyb5d2, Cyb5r1, Cyb5r2, Cyb5r4, Cyb5rl, Cybc1, Cyc1, Cycs, Cyct, Cyfip1, Cyp20a1, Cyp27a1, Cyp4f13, Cyp4f17, Cyp51,
Cyren, Cyria, Cyrib, Cystm1, Cyth1, Cyth2, Czib, D16Ertd472e, D17H6S53E, D2hgdh, D8Ertd738e, Dad1, Dag1, Dap3, Dapk3, Dars1, Dars2, Dbf4, Dbi, Dbil5, Dbnl, Dbp, Dbr1, Dcaf1, Dcaf10,
Dcaf11, Dcaf12, Dcaf12l1, Dcaf13, Dcaf15, Dcaf17, Dcaf6, Dcaf7, Dcaf8, Dcakd, Dcbld1, Dcbld2, Dclre1a, Dclre1b, Dclre1c, Dcp1a, Dcp1b, Dcp2, Dcph1, Dctd, Dctn3, Dctn4, Dctn5, Dctn6, Dctpp1,
Dcun1d3, Dcun1d4, Dcun1d5, Ddah2, Ddb1, Ddb2, Ddhd1, Ddhd2, Ddi2, Ddias, Ddit3, Ddit4, Ddr1, Ddrgk1, Ddt, Ddx1, Ddx10, Ddx11, Ddx17, Ddx18, Ddx19a, Ddx19b, Ddx20, Ddx21, Ddx23,
Ddx24, Ddx27, Ddx39a, Ddx3x, Ddx41, Ddx42, Ddx43, Ddx46, Ddx49, Ddx50, Ddx51, Ddx52, Ddx54, Ddx55, Ddx56, Ddx59, Deaf1, Decr1, Decr2, Dedd, Degs1, Dek, Dele1, Dennd10, Dennd2c,
Dennd5a, Denr, Depdc1a, Depdc1b, Depdc5, Depdc7, Dera, Derl1, Derl2, Derl3, Derpc, Desi1, Det1, Dexi, Dffb, Dgat1, Dgat2, Dgcr2, Dgcr6, Dgkd, Dgkh, Dgkq, Dglucy, Dguok, Dhcr24,
Dhcr7, Dhdds, Dhodh, Dhrs1, Dhrs11, Dhrs13, Dhrs7, Dhrs7b, Dhx15, Dhx16, Dhx29, Dhx30, Dhx32, Dhx33, Dhx34, Dhx36, Dhx37, Dhx40, Dhx9, Diablo, Diaph1, Diaph2, Diaph3, Dido1, Dimt1,
Dipk2a, Dis3, Dis3l, Dis3l2, Disp1, Disp2, Disp3, Dkc1, Dlc1, Dld, Dlgap4, Dlgap5, Dll1, Dlst, Dmac2, Dmac2l, Dmap1, Dmd, Dmtf1, Dmxl1, Dmxl2, Dna2, Dnaaf10, Dnaaf19, Dnai1,
Dnai4, Dnai7, Dnaja1, Dnaja2, Dnaja3, Dnaja4, Dnajb11, Dnajb14, Dnajb2, Dnajb4, Dnajb5, Dnajb6, Dnajb9, Dnajc1, Dnajc11, Dnajc13, Dnajc15, Dnajc19, Dnajc2, Dnajc21, Dnajc24, Dnajc27, Dnajc28, Dnajc3, Dnajc30,
Dnajc5, Dnajc7, Dnajc8, Dnajc9, Dnali1, Dnase1l1, Dnhd1, Dnm2, Dnmt1, Dnmt3l, Dnpep, Dnph1, Dnttip2, Dock6, Dock9, Dohh, Dolk, Donson, Dop1b, Dot1l, Dpf2, Dph2, Dph3, Dph5, Dph6,
Dph7, Dpm1, Dpm2, Dpp3, Dpp8, Dpp9, Dppa5a, Dpy19l1, Dpy19l3, Dpy19l4, Dpy30, Dpyd, Dr1, Dram2, Drc10, Drc8, Drg1, Drg2, Drosha, Dscc1, Dsel, Dsg2, Dsn1, Dst, Dstn,
Dtd1, Dtd2, Dtl, Dtwd1, Dtwd2, Dtx2, Dtymk, Dus2, Dus3l, Dus4l, Dusp1, Dusp11, Dusp19, Dusp3, Dusp4, Dusp5, Dusp6, Dut, Dvl2, Dxo, Dym, Dync1h1, Dync2h1, Dync2li1, Dynll1,
Dynll2, Dynlrb1, Dynlt1, Dynlt2b, Dyrk1b, Dzank1, Dzip3, E030030I06Rik, E130116L18Rik, E2f2, E2f3, E2f6, E2f7, E4f1, Eaf1, Eaf2, Eapp, Ears2, Ebag9, Ebf1, Ebna1bp2, Ebp, Ebpl, Ecd, Ece2,
Echdc1, Echs1, Eci1, Eci2, Ect2, Eda2r, Edc3, Edc4, Edem1, Edem2, Edem3, Edf1, Edrf1, Eea1, Eed, Eef1a1, Eef1akmt1, Eef1akmt2, Eef1akmt3, Eef1akmt4, Eef1b2, Eef1d, Eef1e1, Eef1g, Eef2,
Eef2kmt, Eefsec, Efcab11, Efcab12, Efcab14, Efhc1, Efl1, Efna1, Efnb2, Efr3a, Eftud2, Egf, Egln3, Egr2, Ehbp1, Ehd4, Ehmt1, Ehmt2, Ei24, Eid2, Eif1a, Eif1ad, Eif1ax, Eif2a, Eif2ak1,
Eif2ak2, Eif2ak3, Eif2b1, Eif2b2, Eif2b3, Eif2b4, Eif2b5, Eif2d, Eif2s2, Eif2s3x, Eif3a, Eif3b, Eif3c, Eif3d, Eif3e, Eif3f, Eif3g, Eif3i, Eif3j1, Eif3k, Eif3l, Eif3m, Eif4a1, Eif4a2, Eif4a3,
Eif4e, Eif4e2, Eif4ebp2, Eif4enif1, Eif4g1, Eif4g2, Eif4h, Eif5, Eif5a, Eif5b, Eif6, Elac2, Elavl1, Elavl2, Elavl3, Elf1, Elf3, Elk1, Elk4, Ell, Ell2, Elmo3, Elmod2, Elmod3, Eloa,
Elobl, Eloc, Elof1, Elovl1, Elp1, Elp2, Elp3, Elp4, Elp5, Elp6, Emc1, Emc10, Emc3, Emc4, Emc6, Emc7, Emc8, Eme1, Eml4, Emsy, Enah, Enc1, Endog, Endov, Engase,
Enkd1, Enkur, Eno1, Enox2, Enpp1, Ensa, Entpd1, Entpd6, Entr1, Entrep3, Eny2, Eogt, Ep300, Ep400, Epas1, Epb41l5, Epc1, Epc2, Epg5, Epha2, Epha4, Epha7, Ephb3, Ephb6, Epm2aip1,
Epn1, Eprs1, Eps15l1, Eral1, Erc1, Ercc1, Ercc2, Ercc3, Ercc4, Ercc5, Ercc6, Ercc6l, Ercc6l2, Ercc8, Erg28, Ergic2, Ergic3, Erh, Eri1, Eri2, Eri3, Erich1, Erlec1, Erlin1, Ermp1,
Ern1, Ero1a, Ero1b, Erp29, Errfi1, Esco1, Esd, Esf1, Espl1, Esrrb, Esyt2, Esyt3, Etaa1, Etf1, Etfdh, Etfrf1, Etl4, Etnk1, Etv1, Etv3, Etv4, Etv5, Evi5, Ewsr1, Exo1,
Exo5, Exoc2, Exoc3, Exoc4, Exoc5, Exoc6, Exoc6b, Exoc7, Exoc8, Exog, Exosc1, Exosc10, Exosc2, Exosc3, Exosc4, Exosc5, Exosc7, Exosc8, Exosc9, Ext1, Extl1, Extl3, Eya3, Ezh2, Ezr,
F11r, F2r, F2rl1, F8, F8a, Faap100, Fabp3, Fadd, Fads2, Faf1, Faf2, Fahd1, Fahd2a, Faim, Fam107b, Fam114a2, Fam117a, Fam120a, Fam120b, Fam120c, Fam131a, Fam133b, Fam135a, Fam149b, Fam151b,
Fam161b, Fam162a, Fam168a, Fam168b, Fam174c, Fam193a, Fam204a, Fam216a, Fam219a, Fam219b, Fam221a, Fam221b, Fam222a, Fam222b, Fam227a, Fam227b, Fam229b, Fam3a, Fam3c, Fam43a, Fam50a, Fam53a, Fam53b, Fam53c, Fam72a,
Fam76b, Fam8a1, Fam90a1b, Fam91a1, Fam98a, Fam98b, Fan1, Fanca, Fancc, Fancd2, Fance, Fancf, Fanci, Fancl, Fancm, Far1, Farp2, Fars2, Farsa, Farsb, Fasn, Fastk, Fastkd2, Fastkd3, Fastkd5,
Fat1, Fau, Fbf1, Fbl, Fblim1, Fbrsl1, Fbxl12, Fbxl13, Fbxl2, Fbxl20, Fbxl21, Fbxl3, Fbxl4, Fbxl5, Fbxl6, Fbxl9, Fbxo10, Fbxo15, Fbxo21, Fbxo22, Fbxo24, Fbxo25, Fbxo27, Fbxo28, Fbxo30,
Fbxo33, Fbxo34, Fbxo38, Fbxo4, Fbxo45, Fbxo46, Fbxo47, Fbxo48, Fbxo5, Fbxo7, Fbxo9, Fbxw11, Fbxw17, Fbxw2, Fbxw5, Fbxw7, Fbxw8, Fbxw9, Fcf1, Fcho2, Fchsd2, Fdft1, Fdx1, Fdx2, Fdxacb1,
Fdxr, Fem1a, Fem1b, Fem1c, Fen1, Ferry3, Fgd4, Fgf4, Fgfr1, Fgfr1op2, Fh1, Fhip1b, Fhip2a, Fhl4, Fibp, Fignl1, Fip1l1, Fis1, Fitm2, Fkbp11, Fkbp15, Fkbp1a, Fkbp1b, Fkbp2, Fkbp3,
Fkbp4, Fkbp7, Fkbp8, Fkbp9, Fktn, Flcn, Flna, Flnb, Flrt3, Flvcr1, Flywch1, Fmr1, Fmr1nb, Fn1, Fnbp1, Fnbp1l, Fnbp4, Fnta, Fntb, Focad, Fos, Fosl2, Foxi3, Foxo4, Foxq1,
Foxred1, Fpgs, Fpgt, Frat1, Frat2, Frg1, Frmd6, Frmd8, Frs2, Frs3, Fry, Fryl, Fscn1, Fstl1, Fth1, Ftl1, Ftsj3, Fubp1, Fubp3, Fuca1, Fundc2, Fus, Fut8, Fut9, Fv1,
Fxn, Fxr1, Fyn, Fyttd1, Fzd5, Fzd7, Fzd8, Fzr1, G2e3, G3bp1, G3bp2, G6pdx, Gabarap, Gabarapl1, Gabarapl2, Gabbr1, Gabpa, Gabpb1, Gabpb2, Gabre, Gadd45a, Gadd45b, Gadd45g, Gak, Gale,
Galk2, Galnt1, Galnt10, Galnt2, Galt, Gan, Ganab, Ganc, Gapdh, Gapvd1, Gar1, Garem1, Garin5a, Garnl3, Garre1, Gars1, Gart, Gas2, Gas2l3, Gata4, Gatad2a, Gatad2b, Gatb, Gatd1, Gatd3a,
Gba2, Gbf1, Gbx2, Gca, Gcc1, Gcc2, Gcdh, Gcfc2, Gch1, Gclc, Gclm, Gcn1, Gcnt1, Gcnt2, Gcsh, Gdap2, Gdf3, Gdf9, Gdi1, Gdi2, Gdpd5, Gdpgp1, Gem, Gemin2, Gemin4,
Gemin5, Gemin6, Gen1, Get1, Get4, Gfm2, Gfpt1, Gfpt2, Gfus, Gga2, Ggact, Ggct, Ggcx, Ggnbp1, Ggnbp2, Ggps1, Ghitm, Gid4, Gid8, Gigyf2, Gin1, Ginm1, Gins1, Gins4, Gipc1,
Gk, Gk5, Gla, Glb1l, Glcci1, Glce, Gldc, Gle1, Glg1, Glipr2, Glmn, Glod4, Glrx, Glrx5, Gls, Gls2, Glt6d2, Glt8d1, Glud1, Glul, Glyr1, Gm10382, Gm10644, Gm10699, Gm10715,
Gm10717, Gm10719, Gm10720, Gm10722, Gm10778, Gm10941, Gm11168, Gm20390, Gm20422, Gm20449, Gm20458, Gm20517, Gm20518, Gm21738, Gm21974, Gm21985, Gm21992, Gm26920, Gm26938, Gm27021, Gm27029, Gm28036, Gm28041, Gm28042, Gm28043,
Gm28047, Gm28051, Gm28539, Gm28557, Gm28778, Gm29427, Gm29609, Gm2a, Gm37988, Gm42878, Gm42957, Gm43552, Gm43720, Gm49342, Gm49486, Gm5113, Gm5447, Gm5475, Gm6871, Gm7008, Gm9776, Gm9903, Gm9949, Gm9958, Gmcl1,
Gmeb2, Gmip, Gmnn, Gmppa, Gmpr2, Gmps, Gna12, Gnai3, Gnas, Gnb1l, Gne, Gng7, Gnl2, Gnl3, Gnl3l, Gnmt, Gnpat, Gnpda1, Gnpda2, Gnpnat1, Gnptg, Golga1, Golga2, Golga3, Golga5,
Golga7, Golgb1, Golim4, Golm2, Golph3, Golt1b, Gon7, Gorab, Gorasp1, Gorasp2, Gosr1, Gosr2, Got1, Gpa33, Gpaa1, Gpalpp1, Gpank1, Gpatch2, Gpatch2l, Gpatch3, Gpatch4, Gpatch8, Gpbp1, Gpbp1l1, Gpc2,
Gpc4, Gpd1l, Gpd2, Gphn, Gphr, Gpi1, Gpkow, Gpn1, Gpn2, Gpn3, Gpr107, Gpr137, Gpr155, Gpr176, Gpr180, Gpr19, Gprasp1, Gpsm2, Gpt2, Gpx1, Gpx4, Gpx7, Gramd2a, Grb2, Grcc10,
Grina, Gripap1, Grk4, Grk6, Grpel1, Grpel2, Grwd1, Gsk3b, Gspt1, Gspt2, Gss, Gsta4, Gstcd, Gstm1, Gsto1, Gsto2, Gstp1, Gstp2, Gtf2a1, Gtf2a2, Gtf2b, Gtf2e1, Gtf2e2, Gtf2f1, Gtf2f2,
Gtf2h1, Gtf2h2, Gtf2h3, Gtf2h5, Gtf2ird1, Gtf3a, Gtf3c1, Gtf3c2, Gtf3c3, Gtf3c4, Gtf3c5, Gtf3c6, Gtpbp1, Gtpbp10, Gtpbp4, Gtpbp8, Gtse1, Gucd1, Guf1, Guk1, Gusb, Gxylt1, Gys1, H13, H1f10,
H1f2, H1f3, H1f4, H2ac1, H2ac11, H2ac12, H2ac13, H2ac15, H2ac18, H2ac20, H2ac21, H2ac22, H2ac23, H2ac25, H2ac4, H2ac6, H2ac7, H2ac8, H2aj, H2ax, H2az1, H2az2, H2bc1, H2bc12, H2bc14,
H2bc18, H2bc21, H2bc22, H2bc3, H2bc4, H2bc7, H2bc9, H3-3a, H3c1, H3c2, H4c1, Hacd2, Hacd3, Hace1, Hacl1, Hacl2, Hadha, Hadhb, Hagh, Haghl, Hamp, Hap1, Harbi1, Hars1, Hars2,
Hat1, Haus1, Haus2, Haus3, Haus4, Haus5, Haus6, Haus8, Hax1, Hbegf, Hbp1, Hbs1l, Hccs, Hcfc1, Hdac4, Hdac6, Hddc2, Hddc3, Hdgfl2, Hdhd2, Hdhd3, Hdhd5, Hdlbp, Heatr1, Heatr3,
Heatr6, Hebp1, Hectd1, Hectd4, Helq, Hemk2, Hepacam2, Herc1, Herc2, Herpud1, Herpud2, Hes1, Hes6, Hexa, Hexb, Hexd, Hexim1, Hexim2, Hgs, Hgsnat, Hhex, Hibadh, Hibch, Hic2, Hif1an,
Higd1a, Higd2a, Hikeshi, Hilpda, Hinfp, Hint1, Hint2, Hint3, Hipk1, Hira, Hist1h2ap, Hjurp, Hltf, Hmbs, Hmces, Hmcn1, Hmg20a, Hmg20b, Hmga1, Hmgb1, Hmgb2, Hmgcl, Hmgcr, Hmgcs1, Hmgn1,
Hmgxb3, Hmgxb4, Hmmr, Hmox1, Hmox2, Hnrnpa1, Hnrnpa2b1, Hnrnpa3, Hnrnpab, Hnrnpc, Hnrnpd, Hnrnpdl, Hnrnpf, Hnrnph1, Hnrnph2, Hnrnph3, Hnrnpk, Hnrnpl, Hnrnpll, Hnrnpm, Hnrnpr, Hnrnpu, Hnrnpul2, Homer1, Homer3,
Hook1, Hormad2, Hp1bp3, Hpf1, Hprt1, Hps1, Hps3, Hps5, Hrob, Hs2st1, Hs3st1, Hscb, Hsd17b10, Hsd17b11, Hsd17b12, Hsd17b7, Hsd17b8, Hsf1, Hsf2, Hsf2bp, Hsp90aa1, Hsp90ab1, Hsp90b1, Hspa14, Hspa1a,
Hspa1b, Hspa1l, Hspa2, Hspa4, Hspa5, Hspa8, Hspa9, Hspb1, Hspb6, Hspb8, Hspbp1, Hspd1, Hspe1, Hspg2, Hsph1, Htatsf1, Htra1, Htra2, Htra4, Hus1, Huwe1, Hyal1, Hyal2, Hycc2, Hyi,
Hyls1, Hyou1, Hypk, Iah1, Iars1, Iba57, Ibtk, Icam1, Icam4, Ice1, Ice2, Id1, Id2, Id3, Id4, Idh1, Idh2, Idh3a, Idh3b, Idh3g, Idi1, Idua, Ier2, Ier3, Ier3ip1,
Ier5, Ier5l, Iffo1, Ifi30, Ifnar1, Ifngr1, Ifrd1, Ifrd2, Ift122, Ift140, Ift172, Ift20, Ift46, Ift52, Ift74, Ift80, Ift81, Ift88, Igf2bp2, Igf2r, Igfbp2, Igfbp3, Ighmbp2, Igsf9b, Ik,
Ikbip, Ikbkg, Ikzf5, Il11ra1, Il17ra, Il3ra, Il4i1, Il6st, Ilf2, Ilf3, Ilkap, Ilrun, Immp1l, Immp2l, Immt, Imp4, Impa1, Impa2, Impact, Impdh2, Inca1, Incenp, Ing1, Ing2, Ing3,
Ing4, Ing5, Inha, Inhca, Ino80, Ino80c, Ino80d, Inpp5d, Inpp5e, Inpp5f, Inpp5k, Insig1, Insig2, Insr, Ints10, Ints11, Ints12, Ints13, Ints14, Ints2, Ints3, Ints5, Ints6, Ints6l, Ints7,
Ints8, Intu, Ip6k2, Ipmk, Ipo11, Ipo13, Ipo7, Ipo8, Ipo9, Ipp, Ippk, Iqcc, Iqcg, Iqch, Iqck, Iqgap1, Iqgap2, Iqgap3, Irak1bp1, Irak4, Irf1, Irf6, Irf9, Irs2, Isca2,
Iscu, Isg20l2, Isoc2a, Isoc2b, Ist1, Isy1, Isyna1, Itch, Itfg1, Itga6, Itgav, Itgb1, Itgb1bp1, Itm2b, Itpa, Itpkc, Itpr1, Itsn1, Ivd, Ivns1abp, Iws1, Izumo2, Jade1, Jade3, Jag1,
Jagn1, Jak1, Jak3, Jam3, Jarid2, Jmjd4, Jmjd6, Jmjd7, Josd2, Jpt1, Jpt2, Jtb, Jun, Junb, Jup, Kank3, Kansl1, Kansl2, Kansl3, Kantr, Kars1, Kat14, Kat2a, Kat5, Kat6a,
Kat6b, Kat7, Kat8, Katna1, Katnal1, Katnal2, Katnbl1, Katnip, Kazald1, Kazn, Kbtbd2, Kbtbd3, Kbtbd4, Kbtbd6, Kbtbd7, Kbtbd8, Kcmf1, Kcnc3, Kcng3, Kcnk5, Kcnn2, Kcnn3, Kcnt2, Kctd10, Kctd12,
Kctd18, Kctd2, Kctd20, Kctd3, Kctd5, Kctd7, Kctd9, Kdelr1, Kdg4, Kdm1a, Kdm1b, Kdm3a, Kdm4a, Kdm4b, Kdm4c, Kdm4d, Kdm5a, Kdm5b, Kdm5c, Kdm6a, Kdsr, Khdc4, Khdrbs1, Khdrbs3, Khnyn,
Khsrp, Kiaa0100, Kidins220, Kif11, Kif14, Kif15, Kif18a, Kif18b, Kif1b, Kif1c, Kif20a, Kif20b, Kif22, Kif23, Kif24, Kif2a, Kif2c, Kif3a, Kif4, Kif5b, Kif9, Kifbp, Kifc1, Kifc5b, Kin,
Kit, Kiz, Klc1, Klf10, Klf11, Klf16, Klf2, Klf3, Klf5, Klf9, Klhdc2, Klhdc3, Klhdc4, Klhdc8b, Klhdc9, Klhl10, Klhl11, Klhl12, Klhl17, Klhl18, Klhl20, Klhl22, Klhl24, Klhl26, Klhl28,
Klhl29, Klhl7, Klhl9, Kmt2a, Kmt2b, Kmt2d, Kmt5b, Knl1, Knop1, Knstrn, Kntc1, Kpna1, Kpna2, Kpna3, Kpna4, Kpna6, Kpnb1, Kptn, Kri1, Krit1, Krt8, Krtcap3, Ksr1, Ksr2, Kti12,
Ktn1, Kyat1, L1td1, L2hgdh, L3mbtl2, Lactb2, Lage3, Lama1, Lamb1, Lamc1, Lamp1, Lamp2, Lamtor1, Lamtor2, Lamtor3, Lamtor4, Lamtor5, Lancl2, Lap3, Laptm4a, Large1, Larp1, Larp1b, Larp4, Larp4b,
Larp7, Lars2, Las1l, Lasp1, Lats1, Lbhd1, Lbr, Lca5l, Lcmt1, Lcmt2, Lcorl, Ldah, Ldha, Ldhb, Ldlr, Lefty1, Lekr1, Lemd2, Lemd3, Leng8, Leo1, Leprot, Letm1, Letm2, Lgals1,
Lgals8, Lgalsl, Lgr4, Lhpp, Lias, Lig1, Lig3, Lig4, Lima1, Limk2, Lims1, Lin52, Lin7b, Lin7c, Lin9, Lins1, Lipt1, Lipt2, Llph, Lman1, Lman2l, Lmf1, Lmf2, Lmln, Lmna,
Lmnb1, Lmnb2, Lmo4, Lmtk2, Lnpep, Lnpk, Lonp1, Lonp2, Loxl3, Lpar2, Lpin3, Lratd1, Lrba, Lrch3, Lrch4, Lrguk, Lrif1, Lrp2, Lrp6, Lrpap1, Lrpprc, Lrr1, Lrrc24, Lrrc27, Lrrc28,
Lrrc40, Lrrc41, Lrrc46, Lrrc47, Lrrc49, Lrrc51, Lrrc57, Lrrc58, Lrrc59, Lrrc8a, Lrrc8b, Lrrc9, Lrriq3, Lrsam1, Lsg1, Lsm1, Lsm10, Lsm12, Lsm14a, Lsm2, Lsm3, Lsm4, Lsm5, Lsm6, Lsm7,
Lsm8, Lss, Lta4h, Ltbp4, Ltv1, Luc7l, Luc7l2, Luc7l3, Luzp1, Lxn, Ly75, Lyar, Lypla1, Lypla2, Lyrm1, Lyrm2, Lyrm4, Lyrm7, Lysmd3, Lyst, Lzic, Lztr1, Lzts2, M6pr, Macf1,
Maco1, Mad1l1, Mad2l1, Mad2l1bp, Maea, Mafb, Maff, Mafg, Mafk, Mageb3, Maged1, Mageh1, Magel2, Magi3, Magoh, Maip1, Mak16, Malt1, Mamdc4, Maml1, Man1a, Man1a2, Man1b1, Man2b1, Man2c1,
Manbal, Manf, Map10, Map1b, Map1lc3b, Map1s, Map2k1, Map2k2, Map2k3, Map2k4, Map2k7, Map3k12, Map3k2, Map3k3, Map3k7, Map3k9, Map4, Map4k3, Map7d1, Mapda, Mapk1, Mapk14, Mapk1ip1, Mapk1ip1l, Mapk6,
Mapk7, Mapk8, Mapk8ip3, Mapkap1, Mapkapk2, Mapkapk5, Mapkbp1, Mapre1, Mapre2, Marchf2, Marchf3, Marchf5, Marchf7, Marchf8, Marcksl1, Marf1, Mark2, Mark3, Mark4, Mars1, Mars2, Maskbp3, Mast4, Mastl, Mat2a,
Mat2b, Matcap1, Matr3, Mau2, Mavs, Max, Mbd2, Mbd3, Mbd4, Mbd5, Mbip, Mblac1, Mblac2, Mbnl2, Mboat7, Mbtd1, Mbtps1, Mbtps2, Mcat, Mccc2, Mcee, Mcfd2, Mcl1, Mcm10, Mcm3,
Mcm3ap, Mcm4, Mcm6, Mcm7, Mcm8, Mcmbp, Mcph1, Mcrs1, Mctp2, Mcts2, Mdc1, Mdh1b, Mdh2, Mdk, Mdm2, Mdm4, Mdn1, Mdp1, Me2, Mea1, Mecr, Med1, Med10, Med11, Med13,
Med15, Med17, Med18, Med20, Med21, Med22, Med25, Med26, Med27, Med28, Med29, Med31, Med4, Med6, Med7, Med8, Mef2a, Mef2b, Megf9, Mepce, Mertk, Mesd, Mest, Metap1, Metap1d,
Metap2, Mettl1, Mettl13, Mettl14, Mettl15, Mettl16, Mettl17, Mettl18, Mettl2, Mettl21a, Mettl22, Mettl23, Mettl25, Mettl25b, Mettl26, Mettl27, Mettl28, Mettl3, Mettl4, Mettl5, Mettl6, Mettl8, Mettl9, Mex3c, Mfap1a,
Mfap1b, Mfap3, Mff, Mfge8, Mfn1, Mfn2, Mfsd1, Mfsd11, Mfsd2b, Mgat1, Mgat2, Mgat4a, Mgat4b, Mgat5, Mgme1, Mgmt, Mgst3, Mia2, Mia3, Mib1, Mib2, Micos10, Micos13, Micu1, Micu2,
Mid1ip1, Midn, Mief1, Mief2, Mien1, Mier1, Mier3, Mif, Mif4gd, Miga1, Miga2, Miip, Mindy3, Minpp1, Miox, Mipol1, Mis12, Mis18a, Mis18bp1, Mitd1, Mix23, Mkks, Mknk1, Mknk2, Mkrn2,
Mkrn3, Mks1, Mlec, Mlf2, Mlh1, Mlh3, Mllt10, Mllt11, Mlst8, Mlx, Mlxip, Mlxipl, Mmaa, Mmab, Mmachc, Mmadhc, Mme, Mmp11, Mms19, Mms22l, Mmut, Mnat1, Mnd1, Mob1a, Mob1b,
Mob2, Mob3c, Mob4, Mobp, Mocs3, Mogs, Mon1b, Morc2a, Morc2b, Morc3, Morf4l2, Morn1, Morn4, Morn5, Mospd1, Mov10, Mov10l1, Mpc1, Mpc2, Mpdu1, Mpg, Mphosph10, Mphosph6, Mphosph8, Mphosph9,
Mplkip, Mpp7, Mpst, Mpv17, Mpv17l, Mpz, Mpzl1, Mrc2, Mre11a, Mreg, Mrfap1, Mri1, Mrm1, Mrm2, Mrm3, Mrnip, Mroh1, Mroh8, Mrpl1, Mrpl10, Mrpl12, Mrpl13, Mrpl15, Mrpl16, Mrpl17,
Mrpl18, Mrpl19, Mrpl2, Mrpl20, Mrpl21, Mrpl27, Mrpl28, Mrpl30, Mrpl32, Mrpl33, Mrpl35, Mrpl37, Mrpl38, Mrpl39, Mrpl40, Mrpl41, Mrpl42, Mrpl43, Mrpl44, Mrpl45, Mrpl46, Mrpl48, Mrpl49, Mrpl50, Mrpl51,
Mrpl52, Mrpl55, Mrpl57, Mrpl58, Mrpl9, Mrps10, Mrps11, Mrps12, Mrps14, Mrps16, Mrps17, Mrps18a, Mrps18b, Mrps18c, Mrps2, Mrps21, Mrps22, Mrps23, Mrps24, Mrps25, Mrps26, Mrps27, Mrps28, Mrps30, Mrps31
